# 2'-Hydroxychalcone TTD 00000428

Organism: Homo sapiens
Source: Enrichr library DSigDB
Set type: genes related to a drug: targets, kinase assay hits, perturbation signatures and literature links
Resource: http://tanlab.ucdenver.edu/DSigDB/DSigDBv1.0/

Genes (11):
TDP1, NFE2L2, CRYZ, PTGS2, GMNN, ABHD5, VDR, ABCB1, PLIN5, EHMT2, IL1B
